Organism: Caenorhabditis elegans
Source: Alliance of Genome Resources disease annotations
Evidence codes: IEA electronic annotation

Associated genes (1):
- hmp-2 (Armadillo/beta-catenin-like repeat protein;Beta-catenin-like protein hmp-2): implicated via orthology, IEA based on JUP (Hsa)

Disease: Naxos disease
A nonepidermolytic palmoplantar keratoderma that is characterized by palmoplantar keratoderma, woolly hair and arrhythmogenic right ventricular cardiomyopathy and that has material basis in homozygous mutation in the plakoglobin gene on chromosome 17q21.
Identifier: DOID:0080551
Synonyms: arrhythmogenic right ventricular cardiomyopathy with skin, hair, and nail abnormalities; keratosis palmoplantaris with arrhythmogenic cardiomyopathy; Mal de Naxos; NXD; palmoplantar keratoderma with arrhythmogenic right ventricular cardiomyopathy and woolly hair; woolly hair, palmoplantar keratoderma, and cardiac abnormalities
Parent terms: is a nonepidermolytic palmoplantar keratoderma; is a arrhythmogenic right ventricular cardiomyopathy; is a hair disease
